Compound: WAY-359034
Species: Homo sapiens
Database: Probes & Drugs

Targets (5):
- ALDH1A1 (aldehyde dehydrogenase 1 family member A1): biochemical pActivity 4.6
- AMPC: biochemical pActivity 5.55
- FFP: biochemical pActivity 4.3
- MAPT (microtubule associated protein tau): biochemical pActivity 4.62
- TGR: biochemical pActivity 6.35
